# negative regulation of pentose-phosphate shunt (GO:1905856)

Organism: Mus musculus
Source: miEAA, GO Annotations indirect mature

microRNAs (1):
mmu-miR-138-5p
